Organism: Homo sapiens
Source: miEAA, NPInter mature

microRNAs (1):
- hsa-miR-129-5p

microRNA set: AC003092.1
